# phosphorelay response regulator activity

Organism: Pseudomonas aeruginosa PAO1
Source: Gene Ontology annotations
Aspect: molecular function
Evidence codes: IBA biological aspect of ancestor; IDA direct assay; IEA electronic annotation; IMP mutant phenotype

Responds to a phosphorelay sensor to initiate a change in cell state or activity. The activity of the response regulator is regulated by transfer of a phosphate from a histidine residue in the sensor, to an aspartate residue in the response regulator. Many but not all response regulators act as transcriptional regulators to elicit a response.

Genes annotated directly (5):
- erdR (response regulator ErdR): enables, IDA PMID:20093290
- PA3346 (two-component response regulator): enables, IDA PMID:16182517
- parR (two-component response regulator ParR): enables, IMP PMID:20547815; IBA
- phoB (two-component response regulator PhoB): enables, IEA; IBA
- pprB (two-component response regulator PprB): enables, IDA PMID:12499175

Genes annotated directly: enables, IBA (34):
copR, gltR, PA1396, PA2479, PA1785, PA2881, bfmR, PA1437, bphP, pilH, algR, PA2657, PA3077, PA1157, PA0179, creB, PA4032, pfeR, PA0756, PA0267, PA3204, pmrA, PA4983, irlR, PA5364,
cheY, PA2523, kdpE, PA4381, pilG, phoP, PA2798, amgR, PA0929

Genes annotated directly: enables, IEA (5):
ntrC, cheB3, chpB, PA1459, PA0173

Identifier: GO:0000156
Parent terms: is a molecular transducer activity
